Compound: DACLIZUMAB
Species: Homo sapiens
Database: DGIdb

Targets (4):
- IL2 (interleukin 2): TTD
- IL2RG (interleukin 2 receptor subunit gamma): inhibitor; ChEMBL
- IL2RA (interleukin 2 receptor subunit alpha): antibody, inhibitor; ChEMBL, GuideToPharmacology, TEND, TdgClinicalTrial
- IL2RB (interleukin 2 receptor subunit beta): inhibitor; ChEMBL
